GO term: regulation of Toll signaling pathway
Species: Danio rerio
Database: Gene Ontology annotations
Description: Any process that modulates the frequency, rate or extent of the Tl signaling pathway.
Identifier: GO:0008592
Synonyms: regulation of Tl signaling pathway; regulation of Tl signalling pathway; regulation of Toll signalling pathway
Parent terms: is a regulation of signal transduction
Regulates: regulates Toll signaling pathway
Aspect: biological process
Evidence codes: IEA electronic annotation

Genes annotated directly (2):
- peli3 (pellino E3 ubiquitin protein ligase family member 3): involved in, IEA
- peli1a (pellino E3 ubiquitin protein ligase 1a): involved in, IEA
